Kinase: SMG1 (SMG1 nonsense mediated mRNA decay associated PI3K related kinase)
Species: Homo sapiens
Database: KEA3, HIPPIE library
Content: binding partners from HIPPIE

Interacting proteins (43):
- CBX4 (chromobox 4)
- CDH5 (cadherin 5)
- EEF2 (eukaryotic translation elongation factor 2)
- EGFR (epidermal growth factor receptor)
- EIF4A2 (eukaryotic translation initiation factor 4A2)
- EIF4A3 (eukaryotic translation initiation factor 4A3)
- ELAVL1 (ELAV like RNA binding protein 1)
- EPHA1 (EPH receptor A1)
- ETF1 (eukaryotic translation termination factor 1)
- GAPDH (glyceraldehyde-3-phosphate dehydrogenase)
- GSPT1 (G1 to S phase transition 1)
- GSPT2 (G1 to S phase transition 2)
- HAUS2 (HAUS augmin like complex subunit 2)
- HSP90AA1 (heat shock protein 90 alpha family class A member 1)
- HSP90B1 (heat shock protein 90 beta family member 1)
- HSPA4 (heat shock protein family A (Hsp70) member 4)
- HTR6 (5-hydroxytryptamine receptor 6)
- LMNA (lamin A/C)
- MAGOH (mago homolog, exon junction complex subunit)
- MKI67 (marker of proliferation Ki-67)
- NCBP2 (nuclear cap binding protein subunit 2)
- PABPC1 (poly(A) binding protein cytoplasmic 1)
- POLR2E (RNA polymerase II, I and III subunit E)
- PRKCI (protein kinase C iota)
- RBM8A (RNA binding motif protein 8A)
- RUVBL2 (RuvB like AAA ATPase 2)
- SMAD9 (SMAD family member 9)
- SMG1 (SMG1 nonsense mediated mRNA decay associated PI3K related kinase)
- SMG5 (SMG5 nonsense mediated mRNA decay factor)
- SMG7 (SMG7 nonsense mediated mRNA decay factor)
- SMG8 (SMG8 nonsense mediated mRNA decay factor)
- SMG9 (SMG9 nonsense mediated mRNA decay factor)
- SNAPIN (SNAP associated protein)
- SYNCRIP (synaptotagmin binding cytoplasmic RNA interacting protein)
- TELO2 (telomere maintenance 2)
- TP53 (tumor protein p53)
- TTI1 (TELO2 interacting protein 1)
- TUBA1A (tubulin alpha 1a)
- TUBG1 (tubulin gamma 1)
- UPF1 (UPF1 RNA helicase and ATPase)
- UPF2 (UPF2 regulator of nonsense mediated mRNA decay)
- UPF3A (UPF3A regulator of nonsense mediated mRNA decay)
- UPF3B (UPF3B regulator of nonsense mediated mRNA decay)
